Familial primary gastric lymphoma
Homo sapiens, DisGeNET, all sources

UMLS: C1850900
Class: Neoplastic Process

Score 0.1 to 0.3 (4):
BIRC3, IGH, BCL10, MALT1

Score below 0.1, mostly text-mined (117):
BCL6 BCL2 TP53 FOXP1 SMUG1 CDKN2A MYC H3P10 IGHV3-69-1 MAP3K20 ATM CCND1 CD19 MS4A1 CXCR3 IRF4 SELL SLC7A4 TAC1 TRBV20OR9-2 CDR3 KRT20 FCRL4 MIR150 MIR155
ABL1 ACTB ALK BIRC2 CALD1 CD40LG CD79A CD79B CDH1 CEL CFL1 CCR4 CSF2 DAP DCC FCER2 GAST GPR34 GSTP1 HSPD1 IGHG3 IL2 IL2RA IL4 ISG20
CXCL9 MKI67 MLH1 MT-CO1 MT-CO2 MTHFR MYD88 NFKB1 PCNA PTGS1 PTGS2 PTPN6 CCL21 CXCL12 STK4 TNF TNFAIP3 TRAF2 TRAF3 VCP CXCR4 MADCAM1 NR0B2 IKBKG TNFRSF11A
PDLIM7 CHST2 KNTC1 ZEB2 ABCB6 NOD1 UBE2E3 CXCL13 SLC27A5 RASSF1 NGDN HPGDS IGHV3OR16-7 IGHV4-34 IGHV1-69 LEF1 HSPA14 CRBN AICDA MIB1 NOD2 CARD9 FSD1 PARP9 FSD1L
CARD11 PWWP3A MTDH TNFRSF13C MIR142 MIR203A MIR212 MIR34A MIR383 MIR494 MIR518B MIR504 MIR539 POTEF LOC102723407 LOC102724971 MTCO2P12
